Organism: Mus musculus
Source: RegNetwork

Targets (3):
Dmrt2 Cyfip1 Cyfip2

Regulator: Fxr2 (FMR1 autosomal homolog 2)
